# hexose transmembrane transporter activity

Organism: Saccharomyces cerevisiae S288C
Source: Gene Ontology annotations
Aspect: molecular function
Evidence codes: IBA biological aspect of ancestor

Enables the transfer of a hexose sugar, a monosaccharide with 6 carbon atoms, from one side of a membrane to the other.

Genes annotated directly (2):
- VPS73 (putative sugar transporter): enables, IBA
- VVS1 (Vvs1p): enables, IBA

Further genes annotated to more specific terms (17):
GAL2 HXT1 HXT10 HXT11 HXT13 HXT14 HXT15 HXT16 HXT17 HXT2 HXT3 HXT4 HXT5 HXT6 HXT7 HXT8 HXT9

Identifier: GO:0015149
Parent terms: is a monosaccharide transmembrane transporter activity
Child terms with annotated genes: fructose transmembrane transporter activity (15); galactose transmembrane transporter activity (6); mannose transmembrane transporter activity (15); D-glucose transmembrane transporter activity (16)
